Organism: Homo sapiens
Source: ChEA3 tissue library, liver
Content: genes co-expressed with the factor in samples of this tissue

Co-expressed genes (300):
ZNF444 CHST13 SPATA25 FAM222A KCNG2 KRTAP10-1 ASB16 MYH14 PHLDB3 TRMT112P4 RGS12 GPS1 HCN3 CRTC2 RTN4RL2 AC115115.4 PSMD4 ASLP1 ZNF784 NEURL2 SEMA6C RPL38 IGHVII-78-1 NECAB3 HDAC5
PAWRP1 SLC26A1 FP325331.1 MRM1 SH3GL1P3 PPP1R16A CCER2 IRF2BP1 SLC19A1 RFNG DHX34 PTF1A CLDN15 GTPBP6 KRTAP20-4 TEX13C RPL7AP15 EEFSEC MAP3K11 RP11-21C4.4 CEP131 KLF15 TSNARE1 ERF SLC38A10
SF3B4 RPL30 ASB9P1 PLA2G6 KRTCAP2 RNF208 PARP10 RP13-279N23.2 UCKL1 CT45A9 RP11-514P8.6 DUS1L TLR9 SCLY MTCYBP29 FTLP12 DENND4B LYSMD1 ERVW-2 RAP2CP1 THEM6 HOMER2P1 PHB1P11 LRP3 ZNF787
LRP5 VCX3A POLRMT YBX2 MZT2B SLC25A10 VPS51 OPLAH CLDN3 ABCD1 MTND4P4 TMEM150A EEF1D ALG12 RP3-340B19.5 RP11-738O11.13 SPATA31D1 RPL23AP42 RP11-510M2.8 ZNF219 ZNF696 RP11-589M2.1 APH1A UNK ZFP41
GNAT1 PMF1 HNF4A NR2F6 COQ8A TOP1MT SEMA4G FGFR4 BRAT1 TMCO6 MRPL38 INO80B BOP1 TRMT61A RP11-383J24.2 EFNA1 ZNF768 GLMP RPS28 GPAA1 GTF2IP13 DNPH1 ZNF687 VWCE PCYT2
RP11-510M2.4 GALK1 RP13-492C18.2 MTX1 KARS1P2 RING1 FN3K RP11-1217F2.21 DKKL1P1 OGFR DNAH1 OXER1 FBXO46 BNIP3P34 AC079753.4 SCRIB IQSEC1 F10 SLC35H1 MRPL12 NFKBIL1 SPATA31B1P C1orf35 PPP6R2 TIGD5
SETDB1 PATZ1 IGSF8 KRTAP20-2 SART1 FOXRED2 ZNF771 AP000567.27 CPLX1 LRRC45 IFITM10 NOXA1 MCMDC2 MARK4 HSPB1 GM2AP2 TMEM101 FAM3A COX8A FN3KRP CTC-457E21.10 DPM3 RP11-460E7.8 MTND4P5 GHDC
BOLA1 CXXC1 TUT1 SLC12A9 CLDN14 FAM53A SPOUT1 H1-7 MDK LIME1 CLK2 TM4SF5 SOX13 KRTAP21-4P ZDHHC8 KMT2B AL354822.1 TMEM161A SPATC1 F7 GSDMD TARS2 ARSDP1 QRICH2 VCX
RP11-274M17.1 TEX13B FAU TMPRSS9 TEDC2 GPR88 FGFRL1 ACP4 HSF1 HEXD CCDC187 BTBD2 PCED1A RNPEPL1 GPER1 PUS1 ZNF331 MRGPRD FBXW4 LBX2 CLPTM1 NDUFB7 PXMP4 SIGMAR1 GLYCTK
MIR1915HG AJM1 SHARPIN TMEM150B PAQR9 RTKN TMUB1 FAAP100 AKT2 APOE TBCD C6orf136 ADRA2C MPND SLC6A11 EPN1 PUF60 SNTA1 NBPF22P MED16 HGH1 RPL28 ZNF672 VCX3B RPS15
ZBTB7B MRPL2 EGLN2 MOGAT3 NAPRT RP11-1217F2.18 APOL5 VPS28 CCHCR1 GOLGA2P5 GAA F2 PTP4A3 CAMK1 RP11-1217F2.19 SAC3D1 TJAP1 KLHDC3 RAB11FIP4 PPIL2 TDRD10 UBA52 METTL27 RPLP2 ELOBP4
MZT2A RP11-728D14.6 ZFTRAF1 RPL34P3 GRINA TRMT2A MEN1 PDIA2 PFDN2 ZC3H3 NCKIPSD MIB2 RPL23 IMPDH1P6 EHMT2 PPY2P RP11-181D18.4 KRTAP10-4 FRS3 RRS1 RP11-548K12.13 ABHD8 DEFB116 HDAC10 RPS26

Transcription factor: TLX1 (T cell leukemia homeobox 1)
